Phenotype: increased protein oxidation
Species: Schizosaccharomyces pombe
Database: PomBase single-locus phenotype annotations
Description: A cellular process phenotype in which the occurrence of oxidation of one or more specific proteins, or of specific protein sites, is increased, resulting in the accumulation of proteins with oxidative modifications including carbonylated proteins.
Identifier: FYPO:0003863
Parent terms: is a increased protein modification
Child terms with annotated genes: increased protein oxidation during vegetative growth (4); increased protein oxidation in stationary phase (2)

Genes whose perturbation gives this phenotype (1):
- sod1 (superoxide dismutase Sod1): sod1delta (deletion, cell growth assay) PMID:15645504

Further genes annotated to more specific terms (6):
fxn1, gpx1, phx1, tpx1, trr1, trx1
